Organism: Homo sapiens
Source: SMPDB, Enrichment Map gene sets

Genes (20):
COL1A1 F10 F11 F12 F13A1 F13B F2 F3 F5 F7 F8 F9 FGA FGB FGG GGCX KLKB1 PLAT PLG VKORC1

Pathway: Tenecteplase Action Pathway
Identifier: SMP0000283
